# hormone biosynthetic process (GO:0042446)

Organism: Mus musculus
Source: miEAA, GO Annotations indirect mature

microRNAs (1):
mmu-miR-122-5p
